# LAIR1

Organism: Homo sapiens
Source: Harmonizome dataset Pathway Commons Protein-Protein Interactions
Set type: interacting protein
Association: protein-protein associations from low-throughput or high-throughput protein-protein interaction data
Measurement: association by data aggregation

leukocyte-associated immunoglobulin-like receptor 1. The protein encoded by this gene is an inhibitory receptor found on peripheral mononuclear cells, including natural killer cells, T cells, and B cells. Inhibitory receptors regulate the immune response to prevent lysis of cells recognized as self. The gene is a member of both the immunoglobulin superfamily and the leukocyte-associated inhibitory receptor family. The gene maps to a region of 19q13.4 called the leukocyte receptor cluster, which contains at least 29 genes encoding leukocyte-expressed receptors of the immunoglobulin superfamily. The encoded protein has been identified as an anchor for tyrosine phosphatase SHP-1, and may induce cell death in myeloid leukemias. Alternative splicing results in multiple transcript variants. [provided by RefSeq, Jan 2014] (NCBI Entrez Gene Database, 3903)

Genes (5):
- APP (amyloid beta precursor protein)
- PTPN11 (protein tyrosine phosphatase non-receptor type 11)
- CSK (C-terminal Src kinase)
- UBC (ubiquitin C)
- PTPN6 (protein tyrosine phosphatase non-receptor type 6)

Link: http://www.ncbi.nlm.nih.gov/gene/3903
